# Zfp597

Organism: Mus musculus
Source: miEAA, miRTarBase mature

microRNAs (3):
- mmu-miR-301b-3p
- mmu-miR-19b-3p
- mmu-miR-17-5p
